Organism: Saccharomyces cerevisiae S288C
Source: Alliance of Genome Resources disease annotations
Evidence codes: IEA electronic annotation

Associated genes (1):
- BOR1 (Bor1p): marker via orthology, IEA based on SLC4A1 (Hsa)

Further genes annotated to more specific terms (1):
ZWF1

Disease: glucosephosphate dehydrogenase deficiency
A carbohydrate metabolic disorder that is characterized by abnormally low levels of glucose-6-phosphate dehydrogenase (abbreviated G6PD or G6PDH).
Identifier: DOID:2862
Synonyms: deficiency of G-6PD; deficiency of glucose 6 phosphate dehydrogenase; G6PD deficiencies; G6PD Deficiency; Glucose-6-Phosphate Dehydrogenase Deficiencies; Glucose 6 Phosphate Dehydrogenase Deficiency
Parent terms: is a carbohydrate metabolic disorder; is a congenital hemolytic anemia
Child terms with annotated genes: favism (1)
